AIRE (autoimmune regulator)
Homo sapiens, ChEA3 tissue library, upper GI

Content: genes co-expressed with the factor in samples of this tissue

Co-expressed genes (300):
RP11-331F4.4, CNN2P9, MAGEE2, GEMIN8, RP11-674I16.2, TLK2P1, KRT8P15, NPFF, AADACL3, CLUHP3, RP11-747H12.5, KIRREL2, GGT8P, RP1-96H9.5, MADCAM1, RPL23P11, RNF4, GAPDHP72, RPSAP14, RPL7P49, ST13P10, RPL32P33, RP5-1118D24.2, ZKSCAN8P1, RPS27P20,
AKR1E2, CDH12P2, IZUMO2, RPL35AP19, THAP5, RPL23AP96, RPL29P2, BLOC1S5, GPAT2, NKX2-3, IL19, RP11-95P9.1, SDR16C6P, AC097713.5, TAS2R4, RPL5P29, ZNF815P, EXOSC3, FNIP2, ZNF554, LIPE, C1orf167, ANP32BP1, AP000705.8, ZNF689,
NKAIN3, RP11-692N5.2, FRG1EP, KCNE1, HERC5, RPS17P2, SLC39A8, H3P36, PPP1R14B, MTMR14, HSP90AB4P, AC007325.1, AC007283.4, ZNF655, BTNL2, DNAAF8, RPS20P14, MTND1P22, RPL23P10, KRABD2, CNPPD1, ITIH5, CLUL1, TM9SF1, PID1,
GASK1B, ANKUB1, MROH8, PRR3, POLR2H, USP29, MDGA2, TMEM132C, RP11-248J23.5, RP11-1070B7.3, GRM4, PLAAT4, RFTN1P1, SOX5, TMEM101, THRB, CCDC17, IQSEC2, MYO3A, COG8, CNDP2, CCDC57, ANKMY1, HDX, RPL36P16,
TMEM231, PTPDC1, RP11-324J13.1, CD164L2, HSPE1P25, DNAAF1, RAB40C, RPS27AP2, POLR2D, USP49, RPS23, TMEM174, AC087650.1, DTHD1, NEK5, DZIP1, PRKAR1B, LOX, RP11-21M7.2, TMEM190, SHOC1, NPM1P52, RP11-481N16.1, CIB4, RP11-175P19.2,
ADGB, SETD4, RSPH10B, AC026348.1, ZNF859P, VPS37D, DHFR2, PXMP4, LRRIQ1, RP11-229A12.2, KATNBL1P6, MOK, SMIM11, SLC4A3, STYXL2, AC079834.1, ITGA11, CX3CL1, CTD-2213F21.1, ZNF384, BEST4, ST13P21, CDH15, ADGRG4, ZNF699,
RP11-30B1.1, UTP3, DNM1P34, ZBBX, RPL7P7, CTD-2194F4.2, ARMC12, SAP130, PTRH1, CLEC11A, EFHC1, DNAH10, CLN8, ZMYND10, HYDIN, DNAH7, RLBP1, RP11-175B9.2, CHCHD7, CCDC91, RPSAP9, RBM43, P3H3, PRSS30P, RP11-722G7.1,
DNAI1, TRMT11, TSPYL3, CFAP91, RP4-800G7.2, AADAC, ZNF304, RDH14, PDCL3P4, CFAP47, RP11-324H7.1, OR7E104P, RP11-305M3.2, CREB3, NACA2, RP11-449H3.1, TMPRSS12, RPL18AP16, RPL19P18, FIGNL1, AGPAT3, RPL5P24, CFAP70, CACNA1D, RP1-296G17.3,
CLCN3, LRRC10B, ARMC3, PSENEN, SEC13, RP11-333E13.2, LDLRAD1, LRRC71, RPL5P9, MRGPRX3, PDF, PPP1R2P4, CFAP157, CFL1P1, DSCR8, RPL35P2, ANKRD66, RP1, UCKL1, ZNF461, PSMG4, AFM, GNPAT, WDR48, AKAP9,
WASHC4, TIGD1, SLC16A6P1, SOBP, POM121L7P, ANKRD23, ATF4P4, GBP4, JADE1, SLC27A2, RP11-340E6.1, SUN1, FDX1, DRC12, DYNC2LI1, CASTOR1, PRICKLE3, RPS2P4, CES1, SLC7A2, STK11IP, CFAP44, PPEF1, GPER1, RP11-454F8.2,
RPS3AP47, AZIN2, AC023491.2, TTLL3, NECAP2, CIMAP1B, PARP8, ABHD12B, RTP4, AC009060.2, RGS22, VIM, KIF27, JAZF1, RPL34P23, DISP1, SPAG6, ODAD2, NDE1P2, RPS3AP42, AC009362.2, SAMD4B, FRG1DP, RP11-569D9.5, RP11-40C6.2,
LDHAL6CP, CLINT1, FXYD3, DNAH9, CFAP100, TTC23L, HSPB1P2, KCNMB4, ASXL2, DYNC2H1, EMP3, RP11-56B16.2, FAM43B, RP11-206L10.8, AGR3, SCFD1, AL353898.1, CDHR3, FGF7, APPBP2, RUFY1, POU4F1, CPNE5, C9, NME5
